# Hemorrhagic fever

Organism: Homo sapiens
Source: Enrichr library Rare Diseases AutoRIF ARCHS4 Predictions
Set type: genes associated with a disease
Resource: https://amp.pharm.mssm.edu/geneshot/

Genes (200):
LITAF, PPP1R18, TCIRG1, PIM3, OASL, ABCD1, MSC, TNF, AP5B1, IFIH1, SPSB1, STX11, GPR132, NFKBIE, OSCAR, CCR1, ADA2, MVP, RIPK1, UNC93B1, PML, LGALS9, PFKFB3, KCNN4, TOM1,
CXCL16, IFIT2, SIGLEC1, NFKB2, SLAMF7, PARP12, TRAF1, GPR84, CTSD, IL1RN, NINJ1, CD163, PIK3R5, LGMN, MAPKAPK2, CD274, VSIG4, CH507-9B2.1, HELZ2, ICAM1, RAB20, CASP5, GRAMD1A, RHOG, ZNFX1,
EFHD2, PARP10, MMP9, LILRB5, CAPG, C3AR1, MX2, PIK3AP1, GNAI2, OGFR, MMP19, RSAD2, THEMIS2, TNIP1, GBP1, LILRB4, CYBA, DHX58, HCK, SPHK1, CCRL2, TMBIM1, ACSL1, ACP5, LAMP1,
LACTB, RPS6KA1, STAT5A, TRIM25, RAB7B, STK40, TYROBP, TNFRSF1B, VASP, CCR5, IRAK2, LYN, CTSZ, TNFRSF14, TAP1, FOLR2, TYMP, CXCL3, SLC43A2, LAP3, C5AR1, TMEM127, HLA-A, IL10, PLEKHO2,
RAB35, FCGRT, CD68, TNFAIP2, IL10RA, NOD2, IER3, METRNL, TLR2, STXBP2, MGAT1, SOCS1, EHD1, LAPTM5, NCF2, TNFSF9, RELB, DUSP5, RAPGEF1, CD40, ELF4, SOD2, LILRB3, NPL, IRF7,
ELL, SIRPA, RNF19B, CD14, MYO9B, CTSS, SECTM1, PSAP, NFKB1, SQOR, PTPN1, OAS2, FLVCR2, OAS1, SLC2A6, FCER1G, ADPRH, ISG20, DRAM1, PRKCD, IRF5, MX1, IFNGR2, GAA, PLAUR,
CSF1R, ADGRE2, IL15RA, FTL, CHMP4B, GBP2, CCL3L3, IFI30, EPSTI1, BCL3, LILRB1, TICAM1, GRN, NIPAL4, SLC15A3, EMILIN2, C1QA, SOCS3, MOB3C, CTSB, ARAP1, ACOD1, SIGLEC9, SBNO2, LILRB2,
PILRA, GRINA, PLEKHM2, SLAMF1, CD4, ADORA2A, STAB1, C1QC, SPI1, CMPK2, NUCB1, IL27, MAN2B1, SRC, IFI35, CEBPB, CREG1, IFIT3, ITGAX, PLEKHO1, TRIP10, AMPD3, ZC3H12A, CTSH, GM2A
